Disease: cutaneous squamous cell carcinoma of the head and neck
Species: Homo sapiens
Database: DisGeNET, all sources
UMLS: C4524517
Class: Neoplastic Process

Score below 0.1, mostly text-mined (6):
CALM1, CALM2, CALM3, KRIT1, NOS2, CAMKMT
